TTF1 (transcription termination factor 1)
Homo sapiens, ChEA3 tissue library, upper GI

Content: genes co-expressed with the factor in samples of this tissue

Co-expressed genes (300):
GAPDHP44, AC010150.1, RAC1P4, CTD-2063L20.1, PAIP1P1, CATSPERE, SLC4A1APP2, PPIAP6, RP11-467J12.3, GGN, AC004938.5, RP11-326C3.16, RPL7AP65, RP11-158M2.6, VN1R80P, ZSWIM5P2, OR10AA1P, RP1-228P16.7, RP11-578F21.1, MTCYBP3, RPL30P11, NPM1P13, CH17-39B16.1, CTSO, RP11-1281K21.10,
AP000281.1, RP1-190J20.2, NMNAT2, PCP2, GRID2, NUDCD3, KLHL14, RP11-347C18.1, HIGD2B, CEP68, MRPL49P1, PFN3, BBOX1, MTND2P16, STKLD1, POC5, PSMB6, LRRC18, RP4-595K12.2, LRFN4, FMC1-LUC7L2, STAG2, DBIL5P, ACVR1C, LTBP3,
GOLIM4, RAB22A, RPSAP73, MMGT1, RPL21P44, ZCCHC3, ACSBG2, MED19, SEMA6C, RNF180, WFIKKN1, FAM171B, PRDM10, TRAPPC1, TOR2A, CCDC121, RP11-589M4.4, TRMT10A, NPM1P39, ANKRD13C-DT, RPL23AP16, PON2, PPP1R14A, ZWILCH, UGT2A1,
SERPINB6, NBPF13P, MYO3B, MRPS7, HIGD1B, CRELD1, SERPINH1, SAMD15, ASPNAT, RP11-503N18.5, OSR2, CD1D, ENO1P2, PRSS50, RP1-232L22__A.1, NKIRAS1, NUP62CL, NUDT8, NUDT13, RP11-1036F1.1, TSPAN10, RP3-340B19.2, NPM1P4, INPP4A, RP11-120J4.1,
ENTR1, AP000354.2, RAB7B, DDX10P1, ATE1, ANKRD53, CDC25A, IFITM3, ISY1, RAB34, HOXA5, SMIM30, WBP4, RP11-350G24.2, ADCY8, LZIC, ALKBH3, SH3GL1P1, ZNF155, RTL8A, AC073900.4, RPL3P8, TMEM208, SYS1, LYPLA2,
MFAP1, ACTR3BP3, UBOX5, PMS2P4, MYO10, SOX17, NF1P8, AC011043.1, HNRNPKP4, RPL7P18, RP5-966M1.6, CFAP300, ZNF175, SPDYE7P, MSC, FTLP10, SEC13, ST13P11, TRNT1, NAP1L4P3, ATP6V1E1, ANKRD26P2, MRM2, AACSP1, IFITM2,
CD37, OR5AO1P, FBXL15, TMEM17, RP11-365O16.5, ABHD17AP5, RPL7P3, APEX2, LINC02210, AIM2, NDUFAF5, HGF, NPRL2, XKR8, RP11-541M12.3, LOC102724594, PDC, DNM1, DEGS1, CALHM3, TAL2, KCNS2, AP1S1, HMGB1P11, EXTL1,
KCNQ3, KBTBD3, RP11-25H11.1, NGRN, KXD1, ZNF92, TGFBI, PLOD3, RHOC, MYRFL, DNAAF2, MTND6P4, COX7A1, PSMA7, SUMO1, RP11-188I24.1, PAX3, AMZ2P1, COLEC10, HMGB1P45, SESN2, REXO2, RHBDD2, PSMD4, DLL4,
LARP7P4, NRP1, MLKL, MAP3K19, ZMYND12, ZBTB26, SIRPA, TXN2, RPS4XP1, HTR1E, THAP4, PLPPR1, COX4I2, CTHRC1, RP11-157L10.1, CNOT9, RP11-12M9.4, RAMP2, WNK3, FGF22, LRCH2, TUBE1, RTL8C, CEP112, TGM2,
AC068522.4, FUT8, RP11-641D5.1, CIAO2B, ORC1, CYP51A1P2, SUCLG2P4, C1orf226, PLAC1, CIMIP5, OLFML3, NRN1, TFAP4, NUDT15, HS3ST5, GCK, EIF3K, USP26, PTPA, CTD-2192J16.20, IFI27L2, TPST1, TXLNA, ADORA2A, FBF1,
FABP4, NCALD, S100PBP, CTF1, ALKBH5, YIF1A, CASP14, AF111168.1, NOC4L, RFTN1, SYCE1L, MRPL49, SLC12A1, AC017078.1, KCNH2, PHTF2, TTC8, MISO1, RPSAP40, TCEAL1, SLC26A10P, FTH1P8, SNRPA, DDX50, C1QTNF8,
TRUB1, TENT4A, VN1R31P, TMEM117, MOCS1, RP11-57C19.6, BRSK2, GTF3AP5, UQCC5, ASPN, ACR, LRRC37A12P, RP11-552E4.3, SLC4A8, REM1, CRACD, CTA-276O3.4, RPL5P25, DUS3L, RP11-560I19.2, AL691477.1, RPL7P17, SLC25A5P8, RP11-781E19.1, RAB5A
